resistance to sodium fluoride
Schizosaccharomyces pombe, PomBase single-locus phenotype annotations

An increased chemical resistance phenotype observed in the vegetative growth phase of the life cycle in which cells grow in the presence of a higher concentration of sodium fluoride than normal.

Identifier: FYPO:0003368
Synonyms: resistance to NaF; resistance to sodium fluoride during vegetative growth; resistant to sodium fluoride
Parent terms: is a increased resistance to chemical during vegetative growth

Genes whose perturbation gives this phenotype (1):
- pxl1 (paxillin-like protein Pxl1): pxl1delta (deletion, cell growth assay) PMID:18256290
